Organism: Danio rerio
Source: Gene Ontology annotations
Aspect: molecular function
Evidence codes: IDA direct assay; IEA electronic annotation; IMP mutant phenotype

Genes annotated directly (2):
- ube2ib (ubiquitin-conjugating enzyme E2Ib): enables, IDA PMID:17035631; IMP PMID:17035631
- rnf212 (ring finger protein 212): enables, IEA

Further genes annotated to more specific terms (7):
- ranbp2 (RAN binding protein 2)
- pias4b (protein inhibitor of activated STAT, 4b)
- pias2 (protein inhibitor of activated STAT, 2)
- pias4a (protein inhibitor of activated STAT, 4a)
- ube2ia (ubiquitin-conjugating enzyme E2Ia)
- rnf4 (ring finger protein 4)
- zmiz2 (zinc finger, MIZ-type containing 2)

GO term: SUMO transferase activity
Catalysis of the transfer of SUMO from one protein to another via the reaction X-SUMO + Y = Y-SUMO + X, where both X-SUMO and Y-SUMO are covalent linkages.
Identifier: GO:0019789
Parent terms: is a ubiquitin-like protein transferase activity
Child terms with annotated genes: SUMO conjugating enzyme activity (2); SUMO ligase activity (6)
